Organism: Homo sapiens
Source: miEAA, miRPathDB KEGG mature

microRNAs (19):
- hsa-let-7f-2-3p
- hsa-miR-101-3p
- hsa-miR-1290
- hsa-miR-154-3p
- hsa-miR-182-5p
- hsa-miR-203a-3p
- hsa-miR-3136-3p
- hsa-miR-33b-3p
- hsa-miR-34b-5p
- hsa-miR-3613-5p
- hsa-miR-4471
- hsa-miR-4643
- hsa-miR-483-3p
- hsa-miR-5089-5p
- hsa-miR-515-3p
- hsa-miR-5187-3p
- hsa-miR-519e-3p
- hsa-miR-6772-3p
- hsa-miR-8059

microRNA set: Circadian rhythm
